# EGF-related primary hypomagnesemia with intellectual disability

Organism: Homo sapiens
Source: Orphanet rare diseases and associated genes

A rare disorder of magnesium transport characterized by hypomagnesemia due to renal wasting, leading to tetany, early-onset seizures, impaired psychomotor development, and moderate intellectual disability. Secondary hypocalcemia and obesity are absent.

Associated genes (1):
- EGF (epidermal growth factor): disease-causing germline mutation(s), PMID:17671655

Identifier: ORPHA:620368
Parent terms: is a Disorder of magnesium transport; is a Genetic renal tubular disease; is a Rare renal tubular disease
